Organism: Homo sapiens
Source: miEAA, miRTarBase mature

microRNAs (78):
- hsa-miR-197-3p
- hsa-miR-6077
- hsa-miR-4793-3p
- hsa-miR-6513-5p
- hsa-miR-1827
- hsa-miR-6808-5p
- hsa-miR-105-5p
- hsa-miR-4736
- hsa-miR-6501-3p
- hsa-miR-7703
- hsa-miR-3665
- hsa-miR-203b-3p
- hsa-miR-451b
- hsa-miR-219b-3p
- hsa-miR-6779-5p
- hsa-miR-4696
- hsa-miR-455-3p
- hsa-miR-3122
- hsa-miR-3689c
- hsa-miR-7-5p
- hsa-miR-450a-1-3p
- hsa-miR-6788-5p
- hsa-miR-3689b-3p
- hsa-miR-6512-3p
- hsa-miR-3165
- hsa-miR-6776-5p
- hsa-miR-4768-3p
- hsa-miR-30c-1-3p
- hsa-miR-6827-3p
- hsa-miR-372-5p
- hsa-miR-25-5p
- hsa-miR-542-3p
- hsa-miR-6849-3p
- hsa-miR-371a-5p
- hsa-miR-1227-3p
- hsa-miR-30b-3p
- hsa-miR-6089
- hsa-miR-6736-5p
- hsa-miR-658
- hsa-miR-766-3p
- hsa-miR-373-5p
- hsa-miR-6742-3p
- hsa-miR-652-5p
- hsa-miR-519d-5p
- hsa-miR-3689a-3p
- hsa-miR-371b-5p
- hsa-miR-3913-5p
- hsa-miR-661
- hsa-miR-7106-5p
- hsa-miR-340-3p
- hsa-miR-6780a-5p
- hsa-miR-4432
- hsa-miR-1262
- hsa-miR-515-5p
- hsa-miR-1273h-5p
- hsa-miR-519e-5p
- hsa-miR-149-3p
- hsa-miR-6893-5p
- hsa-miR-4728-5p
- hsa-miR-940
- hsa-miR-6883-5p
- hsa-miR-616-5p
- hsa-miR-302f
- hsa-miR-7158-3p
- hsa-miR-548b-3p
- hsa-miR-486-3p
- hsa-miR-887-5p
- hsa-miR-30c-2-3p
- hsa-miR-454-5p
- hsa-miR-5695
- hsa-miR-4722-5p
- hsa-miR-7853-5p
- hsa-miR-6799-5p
- hsa-miR-6785-5p
- hsa-miR-508-5p
- hsa-miR-4701-3p
- hsa-miR-6720-5p
- hsa-miR-3613-3p

microRNA set: TANGO2
